# negative regulation of hydrogen peroxide-mediated programmed cell death

Organism: Mus musculus
Source: miEAA, miRPathDB GO Biological process mature

microRNAs (2):
- mmu-miR-142a-5p
- mmu-miR-186-5p
